Gene list: pulmonary disease, chronic obstructive
Species: Homo sapiens
Database: Harmonizome dataset GAD Gene-Disease Associations
Set type: disease
Association: gene-disease associations curated from genetic association studies
Measurement: genetic association by data aggregation from genome-wide association and other genetic association studies

Genes (81):
FAM13A SOD3 VDR CDC6 IL27 TLR2 TNS1 CSF3 PLCE1 CRHR1 GCLM EPHX1 RAB4B TP53 XRCC1 IL10 LEPR IREB2 CRP SOD1 NQO1 GPX1 IL1RN CYP1A1 CYP1A2
AGER CYP2D6 COL4A3 OGG1 CD40 AQP5 CCL2 PTGS2 MMP12 ADAM33 CSF2 NAT2 GSTP1 KEAP1 ANXA5 TNF SMAD3 TGFB1 IL6 CYP1B1 CYP2F1 LTA CHRNA3 TLR4 CHRNA5
CYP2E1 ABCC1 GCLC MMP1 SFTPB GC CDYL GSTM1 HTR4 ACE BDKRB2 THSD4 IL1B NR3C1 TRPV4 ADRB2 CAT CFTR HYKK SERPINA1 HHIP GSTT1 MMP3 MMP9 NFE2L2
SOD2 CYP3A5 SERPINE2 GSTCD IL12A SLC11A1
